Organism: Homo sapiens
Source: Gene Ontology annotations
Aspect: biological process
Evidence codes: IDA direct assay; IEA electronic annotation; ISS sequence or structural similarity

Genes annotated directly (2):
- RIPK3 (receptor interacting serine/threonine kinase 3): involved in, ISS; IEA
- MLKL (mixed lineage kinase domain like pseudokinase): involved in, IDA PMID:24316671; ISS; IEA

GO term: execution phase of necroptosis
A stage of the necroptotic process that starts after a necroptotic signal has been relayed to the execution machinery. Key steps of the execution phase are swelling of organelles, minor ultrastructural modifications of the nucleus (specifically, dilatation of the nuclear membrane and condensation of chromatin into small, irregular, circumscribed patches) and increased cell volume (oncosis), culminating in the disruption of the plasma membrane and subsequent loss of intracellular contents. The execution phase ends when the cell has died.
Identifier: GO:0097528
Synonyms: execution phase of necroptotic process; necroptotic execution phase
Parent terms: is a cellular process; part of necroptotic process
